# NASH Kupffer Cells 4 Seidman Et Al. 2020

Organism: Homo sapiens
Source: Enrichr library MAGNET 2023
Set type: genes differentially expressed in disease samples or models against controls
Resource: https://magnet-winterlab.herokuapp.com/

Genes (277):
ACYP1, ADAM8, AGAP1, ALDOC, ANAPC13, ANKLE1, ANLN, ANPEP, APBB2, ARHGAP22, ARHGAP25, ARHGEF39, ASF1B, ASPM, ATF3, ATP5ME, ATP5MK, ATP6V0D2, AURKA, B3GNT7, BASP1, BCAM, BIRC5, BLNK, BOLA1,
BOLA2, BUB1, CADM1, CAPG, CARD11, CCL8, CCNA2, CCNB2, CCND1, CCNF, CCR5, CD200R1, CD276, CD34, CD36, CD63, CD72, CD9, CDC20, CDC7, CDCA2, CDCA3, CDCA5, CDCA7, CDCA8,
CDK1, CDK18, CENPE, CENPN, CEP55, CH25H, CHAF1A, CHST11, CHTF18, CIT, CKAP2, CKAP2L, CKB, CKS1B, COA6, COX17, COX6A2, CREB5, CTSD, CXCL14, CYSLTR2, DCSTAMP, DDIT3, DLGAP5, DPM3,
DTX4, DUSP2, ECT2, EDF1, EGR2, ETV5, FABP5, FAM20C, FBLIM1, FBXO5, FGF11, FHL3, FIGNL1, FKBP2, FOXM1, FZD7, GALNT12, GATM, GDF3, GINS2, GMPR, GPNMB, GPR34, GTSE1, H1-10,
H2AJ, HAX1, HELLS, HMGN1, HPGDS, HRH1, HSPB1, HTRA1, HYPK, IFI44, IGF2BP2, IGFBP5, IGSF9, IL1RN, IQGAP3, ISG15, ITGAX, KAZALD1, KIF11, KIF15, KIF18B, KIF20A, KIF20B, KIF22, KIF2C,
KIF4A, KIFC1, KNSTRN, LAG3, LIG1, LPL, LRP12, LTBP3, LTO1, MAD2L1, MCEE, MCM10, MCM5, MCOLN2, MELK, MFSD12, MGP, MICAL2, MKI67, MMP12, MMP13, MMP14, MMP2, MPC1, MRAS,
MRGPRE, MRPS18C, MRPS21, MS4A7, MSLN, MYC, MYH10, MYH15, MYO1E, NAA38, NAV2, NCAPD2, NCAPG, NCAPH, NDC80, NDUFA1, NDUFA13, NDUFA2, NDUFA5, NDUFB3, NDUFS5, NEIL3, NEK6, NES, NME1,
NME4, NUSAP1, OLFML3, P2RY14, PALD1, PDGFA, PET100, PF4, PIANP, PIMREG, PKMYT1, PLAU, PLD3, PLEKHM2, PLK1, PLK2, PLXDC2, PMEPA1, POLE, POLR2F, POP7, PRC1, PRIM1, PRR11, PRXL2A,
PTPN18, RAD51, RAD54L, RARRES1, RARRES2, RGS1, RHOC, ROMO1, RPL36, RPL37A, RPL41, RPS10, RPS19, RPS21, RPS8, RRM2, S100A8, S100A9, SCAND1, SCD, SERF1A, SERPINE1, SH3PXD2B, SLAMF9, SLC3A2,
SLC41A2, SLC6A8, SLC7A2, SLCO2B1, SMO, SMPD3, SNRPF, SPAG5, SPATA25, SPC24, SPSB4, STAP1, SYNGR1, SYNJ2, TACC3, TBC1D16, TBXAS1, TENT5C, TFRC, TGFBR1, TIMM13, TIMM8B, TM4SF19, TMEFF1, TMEM144,
TMEM151A, TMEM160, TOP2A, TPX2, TREM2, TRIM29, TRIP13, TROAP, TSPAN32, TSPAN33, UBA52, UBE2C, UHRF1, ULBP1, UNG, UPK3B, UQCC3, UQCC5, UQCR11, UQCRQ, VAT1, VSIG8, WEE1, XCL1, ZMYND15,
ZRANB3, ZWILCH
